Set: TG(20:4(5Z,8Z,11Z,14Z)/18:2(9Z,12Z)/18:4(6Z,9Z,12Z,15Z))
Species: Homo sapiens
Database: Harmonizome dataset HMDB Metabolites of Enzymes
Link: http://www.hmdb.ca/metabolites/HMDB54182
Set type: metabolite
Association: protein-metabolite associations by manual literature curation
Measurement: association by literature curation

Genes (34):
- LIPA (lipase A, lysosomal acid type)
- APOE (apolipoprotein E)
- CPT2 (carnitine palmitoyltransferase 2)
- APOC3 (apolipoprotein C3)
- MGLL (monoglyceride lipase)
- MOGAT3 (monoacylglycerol O-acyltransferase 3)
- PNLIPRP2 (pancreatic lipase related protein 2 (gene/pseudogene))
- CETP (cholesteryl ester transfer protein)
- CPT1A (carnitine palmitoyltransferase 1A)
- PNPLA4 (patatin like domain 4, phospholipase and triacylglycerol lipase)
- DGAT2 (diacylglycerol O-acyltransferase 2)
- DGAT1 (diacylglycerol O-acyltransferase 1)
- APOA5 (apolipoprotein A5)
- LIPE (lipase E, hormone sensitive type)
- CD36 (CD36 molecule (CD36 blood group))
- LIPC (lipase C, hepatic type)
- APOB (apolipoprotein B)
- LIPF (lipase F, gastric type)
- PLB1 (phospholipase B1)
- APOA4 (apolipoprotein A4)
- PNLIP (pancreatic lipase)
- PNLIPRP1 (pancreatic lipase related protein 1)
- APOA1 (apolipoprotein A1)
- MOGAT1 (monoacylglycerol O-acyltransferase 1)
- LPL (lipoprotein lipase)
- SLC27A1 (solute carrier family 27 member 1)
- CEL (carboxyl ester lipase)
- MOGAT2 (monoacylglycerol O-acyltransferase 2)
- CES1 (carboxylesterase 1)
- CPT1B (carnitine palmitoyltransferase 1B)
- MTTP (microsomal triglyceride transfer protein)
- P4HB (prolyl 4-hydroxylase subunit beta)
- PNPLA3 (patatin like domain 3, 1-acylglycerol-3-phosphate O-acyltransferase)
- LIPG (lipase G, endothelial type)
